Curated Gene Ontology annotations of one organism
Evidence codes: EXP inferred from experiment

extracellular region (cellular component, GO:0005576)
- P01437 (Short neurotoxin 1): located in, EXP PMID:6615431

Organism: Hydrophis lapemoides
